# TG(22:4(7Z,10Z,13Z,16Z)/20:4(5Z,8Z,11Z,14Z)/22:4(7Z,10Z,13Z,16Z))

Organism: Homo sapiens
Source: Harmonizome dataset HMDB Metabolites of Enzymes
Set type: metabolite
Association: protein-metabolite associations by manual literature curation
Measurement: association by literature curation

Genes (34):
APOA1, APOA4, APOA5, APOB, APOC3, APOE, CD36, CEL, CES1, CETP, CPT1A, CPT1B, CPT2, DGAT1, DGAT2, LIPA, LIPC, LIPE, LIPF, LIPG, LPL, MGLL, MOGAT1, MOGAT2, MOGAT3,
MTTP, P4HB, PLB1, PNLIP, PNLIPRP1, PNLIPRP2, PNPLA3, PNPLA4, SLC27A1

Link: http://www.hmdb.ca/metabolites/HMDB54811
